Root cap (columella), Root
Arabidopsis thaliana, singleCellBase

Papers: Single-Cell RNA Sequencing Resolves Molecular Relationships Among Individual Plant Cells
Tissue: Root

Markers, PMID 30718350 (17):
- AMY3 (alpha-amylase-like 3)
- AT1G01570 (transferring glycosyl group transferase (DUF604))
- AT3G10320 (Glycosyltransferase family 61 protein)
- AT3G28540 (P-loop containing nucleoside triphosphate hydrolases superfamily protein)
- AT4G00750 (S-adenosyl-L-methionine-dependent methyltransferases superfamily protein)
- AT4G34400 (AP2/B3-like transcriptional factor family protein)
- AT5G22550 (transmembrane protein, putative (DUF247))
- BAM2
- CAT7 (cationic amino acid transporter 7)
- ERF091
- MAPKKK20 (mitogen-activated protein kinase kinase kinase 20)
- NCED2 (nine-cis-epoxycarotenoid dioxygenase 2)
- PHS2 (alpha-glucan phosphorylase 2)
- RCP1 (root cap 1 (RCP1))
- SEX4 (dual specificity protein phosphatase (DsPTP1) family protein)
- STK (K-box region and MADS-box transcription factor family protein)
- YUC7 (YUCCA 7)
